Organism: Homo sapiens
Source: Enrichr library huMAP
Set type: proteins that physically interact with the named protein or belong to its complex
Resource: http://proteincomplexes.org/

Genes (40):
CCDC137, DDX21, DDX24, DDX27, DDX56, DHX30, DKC1, EBNA1BP2, FTSJ3, FYTTD1, GNL3, GTPBP4, GZF1, IMP3, LLPH, LYAR, MRTO4, MYBBP1A, MYEF2, NIP7, NOP16, NOP53, NSA2, PES1, RBM28,
REXO4, RPF2, RPL17, RPL26, RPL26L1, RPL36A, RPL7L1, RRP1B, RRP8, RRP9, RRS1, STAU2, TENT4B, WDR12, ZC3HAV1

Set: NOC3L
